hereditary spastic paraplegia 42
Homo sapiens, Alliance of Genome Resources disease annotations

A hereditary spastic paraplegia that has material basis in mutation in the SLC33A1 gene on chromosome 3q25.31.

Identifier: DOID:0110794
Synonyms: autosomal dominant spastic paraplegia 42; autosomal dominant spastic paraplegia type 42; SPG42
Parent terms: is a autosomal dominant disease; is a hereditary spastic paraplegia
Evidence codes: IAGP association of genotype and phenotype

Associated genes (1):
- SLC33A1 (solute carrier family 33 member 1): implicated, IAGP
